Gene set: MED4-AS1
Species: Homo sapiens
Database: Enrichr library lncHUB lncRNA Co-Expression
Set type: genes whose expression correlates most with the named gene across public RNA-seq samples
Resource: https://amp.pharm.mssm.edu/lnchub/

Genes (100):
- ABHD13 (abhydrolase domain containing 13)
- ABT1 (activator of basal transcription 1)
- ALG5 (ALG5 dolichyl-phosphate beta-glucosyltransferase)
- BORA (BORA aurora kinase A activator)
- CCDC122 (coiled-coil domain containing 122)
- CDC16 (cell division cycle 16)
- CDCA7 (cell division cycle associated 7)
- CDK8 (cyclin dependent kinase 8)
- CDX2 (caudal type homeobox 2)
- CKAP2 (cytoskeleton associated protein 2)
- CLP1 (cleavage factor polyribonucleotide kinase subunit 1)
- COG3 (component of oligomeric golgi complex 3)
- COG6 (component of oligomeric golgi complex 6)
- COMMD6 (COMM domain containing 6)
- DIAPH3 (diaphanous related formin 3)
- DIS3 (DIS3 exosome endoribonuclease and 3'-5' exoribonuclease)
- DKC1 (dyskerin pseudouridine synthase 1)
- DNAJC15 (DnaJ heat shock protein family (Hsp40) member C15)
- DPM1 (dolichyl-phosphate mannosyltransferase subunit 1, catalytic)
- EBPL (EBP like)
- EEF1AKMT1 (EEF1A lysine methyltransferase 1)
- EIF2S2 (eukaryotic translation initiation factor 2 subunit beta)
- EIF6 (eukaryotic translation initiation factor 6)
- ERICH6B (glutamate rich 6B)
- ESD (esterase D)
- EXOSC8 (exosome component 8)
- GPALPP1 (GPALPP motifs containing 1)
- GTF2F2 (general transcription factor IIF subunit 2)
- GTF3A (general transcription factor IIIA)
- HMGB1 (high mobility group box 1)
- HSPH1 (heat shock protein family H (Hsp110) member 1)
- IPO5 (importin 5)
- KARS1 (lysyl-tRNA synthetase 1)
- KPNA3 (karyopherin subunit alpha 3)
- LHFPL5 (LHFPL tetraspan subfamily member 5)
- LNX2 (ligand of numb-protein X 2)
- LRR1 (leucine rich repeat protein 1)
- MAD2L1 (mitotic arrest deficient 2 like 1)
- MED4 (mediator complex subunit 4)
- MICU2 (mitochondrial calcium uptake 2)
- MRPL57 (mitochondrial ribosomal protein L57)
- MRPS22 (mitochondrial ribosomal protein S22)
- MRPS31 (mitochondrial ribosomal protein S31)
- MTFR2 (mitochondrial fission regulator 2)
- MTIF3 (mitochondrial translational initiation factor 3)
- MTRF1 (mitochondrial translation release factor 1)
- MZT1 (mitotic spindle organizing protein 1)
- NDFIP2 (Nedd4 family interacting protein 2)
- NEK3 (NIMA related kinase 3)
- NIP7 (nucleolar pre-rRNA processing protein NIP7)
- NUDT15 (nudix hydrolase 15)
- NUFIP1 (nuclear FMR1 interacting protein 1)
- NUP37 (nucleoporin 37)
- OBI1 (ORC ubiquitin ligase 1)
- PDCD2 (programmed cell death 2)
- PDSS1 (decaprenyl diphosphate synthase subunit 1)
- PHF11 (PHD finger protein 11)
- PHF5A (PHD finger protein 5A)
- PIBF1 (progesterone immunomodulatory binding factor 1)
- POLR1D (RNA polymerase I and III subunit D)
- POLR1H (RNA polymerase I subunit H)
- POMP (proteasome maturation protein)
- PPA1 (inorganic pyrophosphatase 1)
- PPIAL4A (peptidylprolyl isomerase A like 4A)
- PPIAL4C (peptidylprolyl isomerase A like 4C)
- PPIAL4F (peptidylprolyl isomerase A like 4F)
- PPIAL4G (peptidylprolyl isomerase A like 4G)
- PRELID3B (PRELI domain containing 3B)
- PROSER1 (proline and serine rich 1)
- PSMA7 (proteasome 20S subunit alpha 7)
- PSMD14 (proteasome 26S subunit, non-ATPase 14)
- PSPC1 (paraspeckle component 1)
- R3HDML (R3H domain containing like)
- RAMACL (RNA guanine-7 methyltransferase activating subunit like)
- RFC3 (replication factor C subunit 3)
- RNASEH2B (ribonuclease H2 subunit B)
- RNF6 (ring finger protein 6)
- RPIA (ribose 5-phosphate isomerase A)
- RUBCNL (rubicon like autophagy enhancer)
- SAP18 (Sin3A associated protein 18)
- SKA3 (spindle and kinetochore associated complex subunit 3)
- SPRYD7 (SPRY domain containing 7)
- STK24 (serine/threonine kinase 24)
- SUCLA2 (succinate-CoA ligase ADP-forming subunit beta)
- SUGT1 (SGT1 assembly cochaperone of MIS12 kinetochore complex)
- SUPT20H (SPT20 homolog, SAGA complex component)
- TFB1M (transcription factor B1, mitochondrial)
- TGDS (TDP-glucose 4,6-dehydratase)
- TGIF2-RAB5IF (TGIF2-RAB5IF readthrough)
- THOC7 (THO complex subunit 7)
- TIPIN (TIMELESS interacting protein)
- TM9SF2 (transmembrane 9 superfamily member 2)
- TPT1 (tumor protein, translationally-controlled 1)
- UBAC2 (UBA domain containing 2)
- UCHL3 (ubiquitin C-terminal hydrolase L3)
- UFM1 (ubiquitin fold modifier 1)
- VPS36 (vacuolar protein sorting 36 homolog)
- WBP4 (WW domain binding protein 4)
- YAE1 (YAE1 maturation factor of ABCE1)
- ZDHHC20 (zDHHC palmitoyltransferase 20)
